Cervical Neoplasms
Homo sapiens, miEAA, MNDR precursor

microRNAs (12):
- hsa-mir-1184-1
- hsa-mir-124-2
- hsa-mir-124-3
- hsa-mir-151a
- hsa-mir-1972-1
- hsa-mir-203a
- hsa-mir-371a
- hsa-mir-451a
- hsa-mir-486-1
- hsa-mir-509-1
- hsa-mir-663a
- hsa-mir-664a
